Organism: Homo sapiens
Source: Harmonizome dataset DisGeNET Gene-Disease Associations
Set type: disease
Association: gene-disease associations curated from genetic association studies
Measurement: genetic association by data aggregation from genome-wide association and other genetic association studies

Genes (9):
GCLC MVP GCLM BCL2 LOXL2 GJB2 LORICRIN SLC3A2 SLC7A5

Gene list: Mutilating Keratoderma
Link: https://www.disgenet.org/browser/0/1/0/C0265964
